microRNA set: SLC25A2
Species: Homo sapiens
Database: miEAA, miRTarBase mature

microRNAs (9):
hsa-miR-6728-3p, hsa-miR-548s, hsa-miR-6849-3p, hsa-miR-378a-3p, hsa-miR-3190-5p, hsa-miR-3926, hsa-miR-548c-3p, hsa-miR-6771-3p, hsa-miR-4786-5p
